# NEURODEVELOPMENTAL DISORDER WITH DYSTONIA AND SEIZURES

Organism: Homo sapiens
Source: Rat Genome Database disease ontology annotations
Evidence codes: IAGP association of genotype and phenotype

This disease is a severe autosomal recessive disorder characterized by hypotonia and dystonic posturing apparent from early infancy. Affected individuals show global developmental delay with inability to walk or speak and have profoundly impaired intellectual development, often with behavioral abnormalities.

Genes annotated directly (1):
- SHQ1 (SHQ1, H/ACA ribonucleoprotein assembly factor): IAGP from ClinVar; IAGP from OMIM; IAGP from ClinVar PMID:25553844; 1 more

Identifier: DOID:9003692
Synonyms: NEDDS
Parent terms: is a epilepsy; is a dystonia; is a Neurodevelopmental Disorders
